Oligodendrocyte, Middle temporal gyrus
Homo sapiens, CellMarker 2.0

Cell Ontology: CL:0000128
Papers: Conserved cell types with divergent features in human versus mouse cortex. Nature 2019 (PMID 31435019)
Tissue: Middle temporal gyrus
Condition: normal

Marker genes (4):
- KLK6 (kallikrein related peptidase 6): experiment (PMID 31435019)
- MAG (myelin associated glycoprotein): experiment (PMID 31435019)
- OPALIN (oligodendrocytic myelin paranodal and inner loop protein): experiment (PMID 31435019)
- PLP1 (proteolipid protein 1): experiment (PMID 31435019)
